Rad17 RFC-like complex
Xenopus tropicalis, Gene Ontology annotations

A pentameric protein complex related to replication factor C, which loads a trimeric complex of checkpoint proteins (known as the checkpoint clamp or 9-1-1 complex) onto DNA at damage sites; functions in DNA damage cell cycle checkpoints. In Schizosaccharomyces pombe the subunits are known as Rad17, Rfc2, Rfc3, Rfc4, and Rfc5, while in Saccharomyces cerevisiae the subunits are known as Rad24p, Rfc2p, Rfc3p, Rfc4p, and Rfc5p.

Identifier: GO:0031389
Synonyms: Rad17-RFC; Rad17-RLC; Rad24p RFC-like complex; RFC (Rad17)
Parent terms: is a protein-containing complex; part of chromosome
Aspect: cellular component
Evidence codes: IBA biological aspect of ancestor; IEA electronic annotation

Genes annotated directly (1):
- rad17 (RAD17 checkpoint clamp loader component): part of, IEA; IBA
